PD229555
Homo sapiens, Probes & Drugs

Targets (8):
- GAA (alpha glucosidase): biochemical pActivity 4.55
- HTT (huntingtin): biochemical pActivity 4.45
- IMPA1 (inositol monophosphatase 1): biochemical pActivity 6.2
- KDM4E (lysine demethylase 4E): biochemical pActivity 4.55
- LEF: biochemical pActivity 4.9
- LMNA (lamin A/C): biochemical pActivity 4.85
- MAPT (microtubule associated protein tau): biochemical pActivity 5.75
- RORC (RAR related orphan receptor C): biochemical pActivity 4.65
